# bufylline

Organism: Homo sapiens
Source: DrugCentral

Targets (12):
- ADORA1 (adenosine A1 receptor): antagonist; mechanism of action; pKi 9.22; gpcr
- PIK3CD (phosphatidylinositol-4,5-bisphosphate 3-kinase catalytic subunit delta): pIC50 4.12; kinase
- ADORA3 (adenosine A3 receptor): antagonist; pKi 7.85; gpcr
- PDE4C (phosphodiesterase 4C): inhibitor; mechanism of action; pKi 4.25; enzyme
- PDE3A (phosphodiesterase 3A): inhibitor; mechanism of action; enzyme
- PDE4B (phosphodiesterase 4B): inhibitor; mechanism of action; pKi 4.25; enzyme
- PDE4A (phosphodiesterase 4A): inhibitor; mechanism of action; pKi 4.25; enzyme
- ALPL (alkaline phosphatase, biomineralization associated): pKi 4.09; enzyme
- ADORA2B (adenosine A2b receptor): antagonist; mechanism of action; pKi 5.57; gpcr
- PDE3B (phosphodiesterase 3B): inhibitor; mechanism of action; enzyme
- PDE4D (phosphodiesterase 4D): inhibitor; mechanism of action; pKi 4.25; enzyme
- ADORA2A (adenosine A2a receptor): antagonist; mechanism of action; pKi 9.22; gpcr
